rhombomere 8
Mus musculus, Alliance of Genome Resources curated wild-type expression

Identifier: EMAPA:16508
Parent terms: is a rhombomere; part of myelencephalon
Aspect: anatomical structure

Genes expressed here (21):
- Rarb (retinoic acid receptor, beta): (TS17, RNA in situ) PMID:10842077
- Irx2 (Iroquois homeobox 2): (TS15, RNA in situ) PMID:9486539
- Eya3 (EYA transcriptional coactivator and phosphatase 3): (TS17, RNA in situ) PMID:9006082
- Hoxd4 (homeobox D4): (TS15, RNA in situ) PMID:12204252; (TS15, RNA in situ) PMID:7903221
- Msx2 (msh homeobox 2): (TS15, RNA in situ) PMID:11807043; (TS15, RNA in situ) PMID:18849531
- Hoxa2 (homeobox A2): (TS17, RNA in situ) PMID:12412013
- Hoxb3 (homeobox B3): (TS15, RNA in situ) PMID:20515659; (TS15, RNA in situ) PMID:2571936; 3 more
- Rara (retinoic acid receptor, alpha): (TS17, RNA in situ) PMID:10842077
- Nkx6-3 (NK6 homeobox 3): (TS17, RNA in situ) PMID:18586225
- Scube2 (signal peptide, CUB domain, EGF-like 2): (TS15, RNA in situ) PMID:11287194; (TS16, RNA in situ) PMID:11287194
- Zfp503 (zinc finger protein 503): (TS18, RNA in situ) PMID:21945624
- Phox2b (paired-like homeobox 2b): (TS16, RNA in situ) PMID:10395784
- Hoxa4 (homeobox A4): (TS15, RNA in situ) PMID:8102800
- Cntn2 (contactin 2): (TS15, RNA in situ) PMID:14516669
- Hoxb2 (homeobox B2): (TS15, RNA in situ) PMID:2571936; (TS15, RNA in situ) PMID:7903601; 1 more
- Hoxb4 (homeobox B4): (TS15, RNA in situ) PMID:2571936; (TS17, RNA in situ) PMID:12736215; 1 more
- Panx1 (pannexin 1): (TS17, RNA in situ) PMID:26453396
- Smarca4 (SWI/SNF related, matrix associated, actin dependent regulator of chromatin, subfamily a, member 4): (TS14, western) PMID:23319608
- Pax6 (paired box 6): (TS15, RNA in situ) PMID:9169845
- Gbx2 (gastrulation brain homeobox 2): (TS15, RNA in situ) PMID:14745958
- Chd7 (chromodomain helicase DNA binding protein 7): (TS14, western) PMID:23319608
